# translational attenuation

Organism: Sus scrofa
Source: Gene Ontology annotations
Aspect: biological process
Evidence codes: IEA electronic annotation

Translational attenuation is a regulatory mechanism analogous to ribosome-mediated transcriptional attenuation. The system requires the presence of a short ORF, called a leader peptide, encoded in the mRNA upstream of the ribosome-binding site and start codon of the gene whose translation is to be regulated. Certain conditions, such as presence of the antibiotic tetracycline in bacteria or amino acid starvation, may cause slowing or stalling of the ribosome translating the leader peptide. The stalled ribosome masks a region of the mRNA and affects which of two alternative mRNA folded structures will form, therefore controlling whether or not a ribosome will bind and initiate translation of the downstream gene. Translational attenuation is analogous to ribosome-mediated transcriptional attenuation, in which mRNA remodeling caused by ribosome stalling regulates transcriptional termination rather than translational initiation.

Genes annotated directly (1):
- TRAP1 (TNF receptor associated protein 1): involved in, IEA

Identifier: GO:0009386
Parent terms: is a regulation of translation
